Gene list: lateral plasma membrane
Species: Homo sapiens
Database: Harmonizome dataset COMPARTMENTS Curated Protein Localization Evidence Scores
Description: The portion of the plasma membrane at the lateral side of the cell. In epithelial cells, lateral plasma membranes are on the sides of cells which lie at the interface of adjacent cells. (Gene Ontology, GO_0016328)
Set type: cellular component
Association: protein-cellular component associations by integrating evidence from manual literature curation
Measurement: association by literature curation

Genes (42):
MARK2, MYO1A, MYO1C, CTNNB1, RAB13, AXIN1, POPDC1, AKAP7, APC, EPCAM, CLDN7, ATP6V1B1, VANGL2, SCN5A, PTPRO, TACSTD2, CDH1, MTCL1, ANK3, ARL2, TBCD, CLDN3, CLDN4, DSG1, CLDN1,
IQGAP1, IQGAP3, CLDN12, CLDN15, DRD2, VANGL1, ERBB3, DSG2, GJB2, DLG1, PRICKLE2, JUP, SLC26A5, GJA1, FZD3, PKD1, SPTAN1
